ACP5
Homo sapiens, Harmonizome dataset Pathway Commons Protein-Protein Interactions

acid phosphatase 5, tartrate resistant. This gene encodes an iron containing glycoprotein which catalyzes the conversion of orthophosphoric monoester to alcohol and orthophosphate. It is the most basic of the acid phosphatases and is the only form not inhibited by L(+)-tartrate. [provided by RefSeq, Aug 2008] (NCBI Entrez Gene Database, 54)

Link: http://www.ncbi.nlm.nih.gov/gene/54
Set type: interacting protein
Association: protein-protein associations from low-throughput or high-throughput protein-protein interaction data
Measurement: association by data aggregation

Genes (12):
EGR2, GPC4, MAPK9, PDCD5, PPP2CB, RPA2, SLC35F6, SNRNP40, SPP1, TNFSF10, UBC, ZBTB16
